Organism: Mus musculus
Source: CellMarker 2.0
Tissue: Testis
Condition: normal

Marker genes (1):
- Abcg2 (ATP binding cassette subfamily G member 2 (Junior blood group)): experiment (PMID 22134889)

Cell type: Testicular stem cell, Testis
Cell Ontology: CL:0000034
Papers: Abcg2 expression marks tissue-specific stem cells in multiple organs in a mouse progeny tracking model. Stem cells (Dayton, Ohio) 2011 (PMID 22134889)
